# AGGCUCU

Organism: Rattus norvegicus
Source: miEAA, miRBase Seed family mature

microRNAs (1):
- rno-miR-3542
